# HIRA (histone cell cycle regulator) (part 3 of 3)

Organism: Homo sapiens
Source: TFLink, small- and large-scale evidence

Targets, continued:
ATAD3A, MYLK3, EMX1, PRKAR2B, BTBD9, CYP26A1, PAPLN, WDR46, GATA3, MEA1, EIF5A, HIGD1A, STIM1, GNAL, PPP4R2, DCAF4, TPRKB, MTCP1, PPP4R1, USP22, PMAIP1, ERVMER34-1, CEMIP, SMYD5, CASS4,
HSD11B1L, RPRD1B, ANO7, PRKCZ, JAM3, EIF2AK1, TAFA2, SCAMP5, KANTR, PABIR2, BRAP, CTNNAL1, OSBPL5, CLN8, AK3, ATF3, FOXA1, SERPINI1, KIF20B, NDUFB2, CCL27, DUSP5, HMGB1, ARID2, ROCK1,
PAXIP1, ZBTB34, ZNF343, PHYHIPL, ZNF77, GFER, CLDN11, LONRF3, OSGIN2, CTAGE1, NR1I2, C5, CNST, TRAF7, DAPP1, CAPN12, DOK3, C4orf33, PPP1R2B, ADGRL4, ZNF821, SEC61A2, MMS19, MIA2, LRP12,
NKX6-2, ITGA1, LY6K, AMH, TLCD3B, RBMX, NAA50, AGO3, PRAF2, MFSD6, CCT6A, KDM4A, RPL8, NAP1L5, ABHD17B, CCDC90B, HDX, NOL11, TSC2, MED18, SLC31A1, EML4, NBL1, LPAR1, MRPL16,
SPOCK2, CMC2, ZNF609, CLCC1, CMTM3, GMPPB, HDLBP, KIAA2013, CAV2, PPIH, PGAP1, WDR36, TYRP1, CRYBA2, ZKSCAN1, SMPD4, SIX1, UBE2F-SCLY, CENPBD1P, CIDEB, SLC39A13, ZMYND8, NIPA2, RNF38, SMTN,
VASP, SEMA3A, MARVELD2, KLHL8, CILK1, PIP5K1A, MGME1, EBF4, H1-1, SNX17, STRADA, TRAP1, MON2, IFNAR1, NOL6, SLIT2, ACOX1, SP1, HMGA1, CCDC74A, UBE2I, CARS1, LTC4S, CORO1B, EFCAB7,
PTGR2, CSRP1, DDX39B, PPP1R3A, PGCKA1, MIOX, ZNG1B, EIF3M, AXDND1, NRSN2, CANX, ZFAND2B, TBL1XR1, ID3, COG4, NIPBL, EIF4EBP2, MFN2, ZSWIM4, PRCD, EHHADH, FASTKD1, TRIM7, IKZF5, ITGA5,
GASK1A, CCT5, ECHDC3, PLXNB2, VMAC, HEBP1, PTBP1, TLCD2, IKBIP, ZNF473, CBR1, ZNF197, SLC25A28, MECOM, ANKRD27, PMCH, CENPO, GPSM2, ITK, MTMR12, IRAK1, NEK9, NEK3, USP54, TRPM2,
ESYT3, DZIP1, RGS19, PRH1, ARHGEF12, NUDT13, ZBBX, HSPA9, PIAS3, CENPC, FAM169A, ABHD2, SRP19, TUBA1A, GPR161, TAF15, ALCAM, UNC119, HRH1, CNTRL, MSH6, DDIT3, SMURF2, SSH3, SLITRK4,
GPAA1, NACAD, PNPT1, MTG1, POM121C, HDAC7, EPHA8, UQCRB, ZNF765, DENND2C, NAA35, TMEM114, EXTL3, S100A10, PGAM5, RNF41, KNSTRN, TXLNB, C11orf91, GLA, WASF3, TYRO3, LBR, RPN2, CCNI,
CALCRL, LRP6, HRCT1, FIRRM, OARD1, FBLN5, RTL8A, TMEM179B, KCNK7, NFYA, VEGFA, NEGR1, CBX5, SP3, PAPOLA, NREP, SF3B4, PIK3IP1, UQCC4, ACSF3, TRBV13, ETV3, SIM1, UHRF1, HYCC2,
LGALS3BP, GNS, PTPN2, DNAH5, PCDHGC3, ZSCAN23, TMX3, CERT1, PTGER2, UNC13D, GPATCH4, SGSH, TTPAL, CDK18, ODAD4, TRMT1, MAGEA8, HNRNPUL2-BSCL2, TGIF2, ANKRD54, AMMECR1L, DCBLD2, DMXL1, CCDC106, TLE3,
KCTD13, URI1, CIRBP, MSTO1, MAPKBP1, TRPC1, CORIN, POLR3B, CDK11A, ALKBH1, RCC1L, VAPA, ZCCHC24, OGDH, ZNF616, P2RY6, OAS1, L2HGDH, SLC67A2, TSSK3, CASP9, MAFG, HDAC2, TAGLN2, DCUN1D3,
KICS2, HSPA2, LAMTOR4, NCOA4, C1GALT1, DUSP16, C1QBP, SNX18, RPL13A, CA13, MKNK2, RGS3, TUNAR, DCUN1D1, RYR3, ZCRB1, VPS37A, MECP2, GATC, ARFIP2, ING3, ZNF701, PDCD7, TMTC1, CMTR1,
MCM3AP, MRM2, NUFIP1, TTC21B, NR4A1, BRF1, P4HTM, ZFP30, STAMBP, IL31RA, PRR11, NIT1, RARA, MCRIP1, PARP4, RFLNA, AKAP8L, TM9SF2, DTX4, COLGALT2, TCOF1, EPHA10, CWF19L1, TAF4, KDM5A,
COPB2, TRIM8, WDR90, CALHM6, FAM167B, CDC42BPB, TBCE, JARID2, SYNJ2, NPAS2, ZNF843, DACH1, MYO3A, GALNT14, USP21, IQGAP3, REEP4, FBXW7, ARHGEF7, KIF15, RRP1, CBLN1, ADGRA2, ZNF177, GTF2E1,
NFATC2IP, DENND4B, CERS6, VAV3, TSPAN6, SH3BP5L, TNS2, PAM16, SH2D3A, TUSC2, CA5B, SMAP1, KCNG1, ARID5B, TRAPPC5, MYO1B, GPX3, POLR3GL, NR1H3, RNF182, E2F6, TREX1, SLC39A1, ANKRD11, TCN2,
KLHDC10, SMIM15, PTP4A3, EFCAB13, FBXW9, BCL6B, FOXI3, CSNK1G3, FBXL20, GALNT13, PCGF2, PPT2, CYP51A1, PINX1, VPS33B, FAM216A, ZNF501, BORCS7, SMDT1, STK16, RPS17, CLPSL1, PRSS3, ANKIB1, ACOT8,
CDK17, MGAT4B, RER1, PFAS, CHPT1, ACTR10, LNP1, ZNF788P, CCNL2, C6orf136, ARSB, SRP54, HDAC3, SACM1L, OCC1, TEPSIN, CFAP61, CRK, GABPB2, PLAGL1, MCM2, PCNX4, UQCRC1, ANG, PRSS16,
ZNF284, BHLHE40, PARK7, ZNF426, MAP4K4, KLHDC3, SMYD2, PDE4DIP, MAP3K14, RBFOX1, TSPAN12, CYP2E1, EXOC3, CEP76, MNT, ZNF264, PLCD1, TMEM271, ZNF555, BCL2L2, HAGHL, RBMS2, DNAL1, SETD6, EIF4E3,
HAX1, KRT18, MEST, PPP6R2, TBC1D7, ITGB1BP1, IGKV1OR2-108, NKX2-5, FTCDNL1, CDKAL1, MASP2, CDC6, NTN3, REEP3, C2orf76, COL5A2, TACC1, GALK1, UBLCP1, PSMB10, KANK1, RAB40C, HSF5, DHRS3, FGFR1OP2,
GDPD4, ABCA3, RAD21L1, CNIH4, PLD1, CUL7, TMEM87A, ATP6V1A, ZZZ3, CYP26B1, MAT2A, NDUFAF3, UBN2, GRM8, SUPT4H1, AAGAB, INTS4, TMEM201, PGRMC1, CELF2, METTL1, SIKE1, MDFIC, S100A1, ZNF217,
MRPL34, NCKIPSD, ABI3BP, BAP18, C1D, CDK12, TULP4, GARIN5A, ZNF805, KCNN2, CITED2, PLK5, LRP11, KRABD2, ZNF667, SNAPC2, COL21A1, LITAF, F2R, CSGALNACT1, TLX2, TRAPPC10, RERG, ACAD11, FUZ,
MTMR10, SBF1, COG1, PDPR, NEK7, ZCWPW1, CCDC9, BTG2, KCNQ5, DESI1, PLEKHB2, OAT, SLC24A1, ARHGAP32, SIRT1, TSKU, ATP2B1, GDAP2, PLA2G4B, SUB1, NEDD1, KLHL35, SMIM10L1, DNASE1L1, NCOR1,
IPO4, EPC1, GMNC, CERS4, SIX5, RTN4, KPNA4, RAP2B, DYNC2I2, SRCIN1, CTDSP2, FNDC3A, SLC45A3, INSM2, MIDN, NR3C2, SENP6, GAL3ST1, CCDC190, KIFC1, TMEM68, ACVR2B, USP53, PTPRG, LMO7,
SLC25A20, DSN1, TMEM176A, STRIP1, CD44, GPALPP1, MRPS35, ARHGEF3, LZTS2, PBX1, SSH1, HELLS, SLITRK5, MED23, STAG3, RELCH, TRAPPC2B, LEPROT, TYW1, GNG13, WDR27, CTSW, SREBF2, GJA1, ISOC2,
HNRNPA0, GBE1, INPP5D, ATXN7, LRPAP1, PITX2, KDM4B, MAN1A2, BBS9, TMUB2, PYROXD1, USP4, EPG5, IFT46, PLCXD2, NSRP1, CHMP2B, ERO1A, CCDC59, ERLIN1, NR2C2AP, RABL3, BTBD10, HSPA1A, MICU3,
PSMD9, BROX, B3GNT4, PFDN6, MARS1, FRMD5, HES2, MPPE1, SUMO2, EMP3, ABCA7, RAPGEF2, DHFR2, PRELID3B, PAK3, COL18A1, CCN3, BOC, ZMAT3, RMDN3, REX1BD, TMEM120A, RNPEPL1, TMEM11, CNDP2,
ITSN2, TSPAN17, TRIAP1, CNN3, KCNIP4, NCAPG2, PTPRA, THUMPD1, TOGARAM2, VASH1, YAP1, ARL2, TRPC7, GALNT2, H1-4, PITHD1, FLYWCH2, TXNDC12, CXCL3, CKLF-CMTM1, AP3D1, NT5DC3, KMT5B, CHSY3, PHF10,
DYRK3, ERI1, ASCL2, WDR43, ZNF853, MARCHF10, GPHRA, PROC, CDK2AP2, LRATD2, IL15RA, TKT, SDHD, KDM6B, WDR48, FCHO2, EHD4, IL1R1, TAF3, CYB561A3, ACSS3, ST13, CTDP1, CKS1B, FBXO30,
MMEL1, DEK, GAL3ST4, PRDM7, MRPS2, BRMS1, FEZF1, SLC71A1, PAN2, OVCA2, ST6GALNAC2, GGA1, RSAD1, SPEF2, GPRIN2, KIF22, ADGRE3, TBC1D1, VAV2, BBS4, PNRC2, CEP131, SLC35A3, ABLIM1, CCNY,
STARD8, OLFML2B, CPEB3, ARHGAP18, L1CAM, GNL3, ASTN2, HS3ST3A1, ZCCHC7, PEX26, QDPR, TNRC18, TRIM28, NOL12, KCTD20, PCNX3, REXO1, RPL37A, STK11, ATP5MC2, ADAMTS16, NFIB, DIDO1, MPC2, ACVRL1,
MED10, CNN2, GNB5, SPATA7, RMDN1, ZBED4, HOXB8, TERF1, APPL2, TMEM164, SAP30BP, CRY1, C19orf25, CUX1, ADCK5, PTGES3L, NUDT4B, ZNF292, WDR86, ZNF718, NSMCE1, RHOB, FAM81A, GPRC5C, SCO2,
ATP6AP2, HERC5, NUP98, TMEM200B, PEBP4, INTS12, CASP2, MAEA, MBD6, PUM3, GRIA1, HIPK3, DNM3, TARBP2, ZNF561, POU2F1, VWA1, HARS2, COPB1, DHX32, TMC1, JADE1, TYK2, TRIP12, CCDC30,
DTWD1, SELENOT, TLCD3A, ACP5, MALSU1, APOO, YPEL1, OR52H1, RHBDD2, TFIP11, TARS3, CES2, WDFY3, TSLIG3C, AMPD3, LRP2BP, PRRT1B, WDR7, SYT11, HOXD13, DOP1B, NEUROD1, PAN3, KDM1B, UBE2J2,
NMT2, PRPSAP2, PIK3R3, IAH1, PBRM1, LYPD5, SULT6B1, MAT2B, KCNC4, HOXB7, GON7, FANCC, SPATA9, FAM120A, FJX1, DMAC2L, CA8, PPP1R11, SH2D4A, MYLK, SOCS2, NXNL2, PHETA2, KLF7, FGF14,
CDYL, RESF1, TMEM45A, MRPL48, TRIM44, LIG3, ACTR6, TMEM268, OTUD7B, MRPL4, DDX46, LURAP1L, ADK, SDHAF4, DNPH1, ATRN, PIP4K2A, PTPN5, CAVIN1, BICRAL, AXL, TBCC, APRT, ZNF764, PER3,
EIF2AK4, LRRC58, ASXL3, PRR14L, HUNK, C17orf58, PXDC1, BTN2A2, CASP6, ATG4D, PRMT2IP, EME2, FHIP2A, TSPAN5, RPA1, POLDIP2, COQ8B, RAB2A, CEP41, PATL2, EIF5A2, TSPAN33, EPAS1, POP1, SLC10A7,
AREG, HNRNPA1, MYOZ3, APOL6, LAMTOR2, BTBD6, HYOU1, BNIP2, ADISSP, FAM229B, ZNHIT1, FAAP100, NEMP2, SHBG, PPP1R14B, NTAN1, NDUFA10, SLC25A35, SHCBP1L, ZNF362, FNBP1, NDRG4, SOCS3, LRIF1, NIPSNAP2,
STKLD1, MORF4L1, C8orf44, ZC2HC1C, LARS2, RAB21, KRT10, DDIT4L, EXOSC7, PLA2G4C, NRIP1, CTU2, GRM7, TFB1M, ZNF677, MCRS1, PTK7, STEAP1B, LDOC1, ZNF829, TNC, CORO2B, ZBTB25, ARF1, UBALD2,
PDCD6, CCDC117, CDK5RAP2, SCD, ME1, ASB18, RPS27, MED19, SHMT1, PPM1G, HSPB6, GOSR1, HYI, RAX, C15orf40, PDCD4, NUP62, H2BC9, ZNF174, JRK, STING1, PEAR1, NOX4, SFT2D1, CFAP96,
NLRC5, GFRA2, NPR3, GATA2, EHD1, ZNF786, PSMD2, CIZ1, FGFR1, MRPL18, SLC6A2, CDC42SE2, GLUL, SLC25A40, RABL6, ARFGAP2, DKK3, GID8, FBXW5, ANXA11, BORCS7-ASMT, MOK, CLSTN3, SPEM1, PIBF1,
STK10, OST4, UNC80, DUSP7, SOD1, RPL19, ZC4H2, HCN3, MLPH, KCNK2, CTDSPL, NRXN3, NADK, TMC7, MTBP, DCLK2, VPS16, LOXL2, PTPRT, SH3PXD2B, UBE2D3, NEU3, MIPEP, EGLN3, UBE2E3,
DLX4, LIPT1, PGPEP1, CARS2, KIF2A, RNF103, FGF13, KLRK1, ZNF707, FBXO3, SERAC1, NUDCD1, ACADVL, METTL16, SCAF8, PRUNE1, ANAPC15, SHC4, CROCC, ALS2, TUSC3, CDCA7L, DESI2, TTC1, AKIRIN2,
SLC12A2, SIRPA, ARHGAP42, LRIG1, FRMPD4, ZNF670-ZNF695, RAB5B, FASN, CHD2, HES4, ZNF202, UBXN4, ETHE1, RASA4, SPOCD1, TLK2, AKIRIN1, ACADL, CDCA2, VAMP1, DRC12, HMGCLL1, RYK, CDIP1, CLUH,
PDCD11, NOP10, MSH4, PROM1, CERS2, TAF8, RPL5, PNKD, TBC1D9, RAC2, RHOF, EDNRB, RASSF8, CDC42BPG, NDUFB3, TLCD1, ELP5, ANO6, ERCC6, GLI3, SLC35A4, NUTF2, ABHD1, CDK19, C1orf198,
NAA10, ZCCHC17, DNTTIP1, ARF5, STC2, RNPEP, NKAPD1, DRC8, GAS2, ABCB10, ASB16, SIAH2, H2AC12, OXSR1, PRR5L, COQ10B, TMIGD3, LSP1, PPM1D, BCAM, RELA, CIC, PIGU, IQCK, ARAP3,
SYNRG, ING4, MTSS2, CNKSR2, MSH2, RASSF2, MBD1, SLC19A2, HSPE1, PIWIL4, FKBP5, CCNG2, NOC2L, SFXN5, PSMD4, SANBR, FMO5, LRRK1, LAG3, ZNF558, FBXO33, MZF1, ZFAND3, STAM2, TMEM62,
HENMT1, ZMYM4, BHLHE41, IL17D, ARPC5L, ARL16, KRABD3, MRPL33, ILF3, HUS1, CDK6, DGKQ, CHSY1, MEF2B, VEZT, STX5, HAS1, MELK, LGALS8, KDM8, SLC1A3, PLPP6, SSBP4, CLIC3, PLK2,
WDR83OS, TDRKH, HTR2C, AFG3L2, ZNF148, ITPRIPL1, ZBTB48, MICALL2, SRGAP2, FERRY3, AMPH, DPYSL2, ARHGEF2, ZNF276, PDE2A, RTF2, SUOX, GUF1, TRIM32, SEC62, TUBA1C, GPR39, CUX2, PPP1R14A, SYNPO,
C19orf12, TRIM45, COX20, AMN, IGF2BP1, YBX1, ASAH2B, CPT1B, RAB5IF, HERC3, HEXB, OXNAD1, YAE1, PJA2, MAP3K3, CELSR3, SPINK6, CHCHD1, SOX1, CAPNS1, THAP10, DHDDS, IGFBP5, SUCLA2, PRR4,
DZIP3, EPS8L1, VAMP4, UBE2M, PTPN12, PRC1, ELK1, TEX2, MGAT3, VPS13B, ZNF706, SLC7A13, RACK1, RAD51, MUC5B, CYREN, POLD1, NUDT19, FHL3, EIF1, PRADC1, THRSP, PTTG1, STK35, ZNF182,
INTS9, RIC1, RHOT1, ZDHHC21, ADAMTS9, YEATS4, NHSL1, APBA1, SMCO2, SHANK2, DNAJB14, PSMB9, SNAPC5, CPSF6, PRPF18, CEP128, CANT1, RBM17, EML6, IFT70B, YBEY, ZNF773, GTF2A2, ADAMTS14, ST3GAL6,
PITPNB, RPP21, TP53I13, LGALSL, CMC4, HCFC1, DNAJC9, PITPNC1, ZNF776, SMIM43, C21orf91, STAM, SLC35B3, MBD4, ZNF112, HESX1, CHCHD4, SKIC2, GOLGA1, TOM1L1, SHOX2, SGSM1, SLC9A5, UCK2, TUBGCP5,
PFKFB3, GALNTL6, GPR176, DAP, SEC24B, ZIM2, CALM2, MAP2K2, STRIP2, KRCC1, JTB, GTF3C2, TEX261, MOCS2, KCNAB3, ARFRP1, PSD, BRSK2, TBR1, CFAP91, NFIX, ZNF34, ZNF169, GABARAPL2, BAMBI,
CHMP2A, SHISA6, LDLRAD2, SNX21, SPACA6, DZANK1, RAG2, ZNF568, ORAI3, DCBLD1, CLEC2B, TCFL5, SLC26A11, BTF3, NUP43, COA1, MAP2K7, SLFNL1, SIGIRR, MLH3, KIF4B, TPD52L2, RELL2, KIAA1614, TTC3,
XPO1, TMEM171, ACVR1, B4GALNT4, ZNF526, ENAH, QARS1, PBK, YJU2B, CPSF3, ARID3A, ZNF674, PIN1, TMEM116, MDK, OLFM2, DDX1, RAG1, PPHLN1, FOXK2, DRG2, DHRS4L2, TOMM5, KBTBD8, ILKAP,
PCDH9, TEDC2, SIPA1L3, PDE5A, VMA21, MMS22L, PIDD1, ATP7B, ROM1, NUP85, SRF, CCDC87, AGK, MANF, MBTD1, CKAP2L, KDM5B, CLEC16A, CSNK2B, ZPBP, TAPBPL, ACSS2, CDNF, ZNF165, ZNF438,
DPAGT1, SPACA1, ELMO3, PPP5C, NME7, GOT1, ASAP3, CDKN2AIP, HAUS2, CINP, SEC11C, ADAMTS7, PIF1, PCLAF, VPS53, KDM6A, TPSAB1, VRK3, ARL2BP, RBBP4, WARS1, BTBD1, IFT20, NRG3, CAPZB,
RRAS2, PEAK1, FBXO6, SNRNP48, FBXL5, NAIF1, THSD1, C2orf15, FBLL1, SLC16A1, TPM4, CDHR5, PIKFYVE, SIDT1, PHKB, IFFO1, HSPA5, TIMP2, CPEB4, GPR183, BCL2L1, PDSS2, CDC123, MRPL20, XRCC5,
IPPK, DNAJC25, MAVS, ZNF205, TP53I3, ZNF837, WDR41, CHKA, TTYH2, SENP8, TPRN, CDK8, PLAUR, COX16, TENT2, WRN, RING1, ZNF324, SLC25A14, BARD1, HNRNPF, PRPF8, TNRC6B, PHF13, CIB2,
GPR157, HPS3, LRRC56, ZKSCAN4, CYB5D2, ATP8A1, ZNF446, CCDC28A-AS1, AFF2, SALL1, BTG4, RAPSN, RGS9BP, TRIM6-TRIM34, TMEM39A, ESPL1, CLASP1, SIX4, PHF7, GSTM2, DCAKD, EPDR1, NAA15, RPH3AL, SUPT7L,
ZWILCH, NOSTRIN, HTATIP2, TBX21, VPS54, SLC22A31, EOLA1, CAMKMT, POP7, TXNDC11, GYPC, MTREX, CLPTM1L, DNAJA4, BCAS3, AKT3, WDR70, FAM174C, ZDHHC7, TBKBP1, DYNC1I2, MRPS28, GPM6B, UNCX, INSIG2,
SOCS6, ADAM11, RALA, DEPDC5, TTL, PAIP2, ANKH, FAM3C, RAB11A, COPS4, ABI2, URB2, MORC2, ZNF800, PARP2, ISCU, OTUD3, SLC30A9, MRPS34, TAF1D, ZNF576, CCDC25, RBMXL1, C5orf52, INA,
CZIB, EXOC4, TXNL1, PRPH, ANGEL2, FKBP8, XYLT2, MYL12A, PRPSAP1, SGO1, KIAA0586, ARHGAP35, ROGDI, ZSCAN29, RCOR3, TBX4, CEP57L1, PARP14, NAGLU, ASPH, GINS1, GLIS1, AKAP8, ALKBH6, ZNF429,
STK4, HYCC1, CPLANE2, PPCS, TRAF3IP2, TRPV3, OGFOD3, ZNF668, MRC2, ADM, MSMP, KPNA6, PSMD11, ABHD3, RNF166, SBNO2, SHISA7, NOP9, LOXL1, DRAM2, TMOD2, CAND1, ENOX2, RNF7, CD99,
RMND1, C9, BDP1, CTDNEP1, B4GALT4, PLCL1, RAB33B, CDK15, MCTP2, STPG2, UBE2F, MTMR7, SERPINB6, VMA12, GGT7, LRP10, CHDH, ZNF532, IMMT, INTS6, IL17B, CA4, PICALM, QPRT, REC8,
LTA4H, SMAD4, MICAL2, ZNF607, API5, PEX7, DCP1B, HOXA2, GSPT1, AP3S1, DNAI7, MICAL3, EXOSC10, ZNF587B, SAMD13, EEF1AKMT1, C5AR1, SERTAD2, RABGEF1, UBR3, SNUPN, SEC23B, CRELD2, MACROH2A1, AKAP1,
PKD2, SSRP1, SP140L, RSL24D1, DXO, SESN2, CLEC18B, CASTOR3P, HYKK, PDF, RBM20, CSGALNACT2, IGF2R, BRD1, ANGPTL4, PLXDC1, SF3B1, NUDT1, TDP1, CCNK, TBX5, EPSTI1, ZNF70, COG2, TAC1,
SLC2A12, PSMG3, UPP1, ABT1, KBTBD4, PCSK7, CP, RSPH6A, COX4I1, SF1, ARHGAP17, ZNF488, PSMD1, KCNV1, ATP5PF, GGCT, TMEM177, LSM14A, PKIB, IFITM5, C1RL, SLC25A29, PWWP2A, LIN7C, ANKRD29,
TPTE, GAS1, JMJD7, C6orf62, ANKRD36B, DDA1, KAT5, SMCHD1, ANKRD30BL, PCDH17, LARP6, SNRPD2, DPM1, SNAI2, MYADM, BACE2, ARMC6, NBPF12, TNFAIP1, SGSM3, RPL23A, RAD54B, PPP2R5B, PLS3, ZNF783,
NDUFAF2, DIP2A, RAD51AP1, PABPN1, MED29, GALNT6, HSD17B14, TRIM26, ALPK2, KRABD4, HECTD4, FZD5, RO60, SRRD, RCE1, DNAAF9, GSS, ARRB2, TMEM231, SUGT1, PTPMT1, HMGA2, ITPRID2, COBLL1, SLC44A4,
DPY19L3, TOP3A, PRKACA, GBA1, CCDC91, PARP8, FBRSL1, CDR2, DNASE1L2, PTGES2, RBPMS, G6PC3, CUL9, SPIN2A, PRPS2, MTF1, ZNF93, PTPRN, TCP1, HILPDA, SLC25A22, HDDC3, TRIM13, RHOBTB2, CARD14,
MPHOSPH6, GDAP1, SLC35G1, GPR6, ARHGAP45, ACAA2, SLC12A8, METAP1, MKNK1, ZDHHC9, IDH2, SNX24, MAP6D1, SYNPO2, KLHL23, RAB3IL1, NSUN6, PIH1D2, RELB, SNCB, NRXN2, CHM, TMEM101, RNF227, IMMP1L,
CFAP20DC, PORCN, IBA57, MOV10, ZNF808, TFAP2E, PDGFRB, SCNM1, GUCD1, EBP, FOLH1, PRRG3, SPPL3, FBXO27, ELOVL1, SLC25A43, PSMG1, PHF20L1, INSM1, MDGA2, HECTD1, USP2, GABBR1, JDP2, TFRC,
U2AF2, LMBR1L, CACNA2D3, SLC7A9, IL1RAP, STARD5, ZNF263, BUD13, SLC16A6, PRMT1, GFAP, TBC1D8, TBC1D5, ARRB1, ABL1, HNRNPAB, ST3GAL1, MORN3, EIF2B1, DPF1, COL3A1, ZC3H7B, CYB561, HSD17B1, FBLN1,
CAMK2B, SMIM22, PDIA2, HNRNPL, MYEOV, CDAN1, CFAP57, TUSC1, SEH1L, BRINP3, AK9, SEC61B, TRAM1, TFAP2C, SPRTN, UBE2V2, SEPTIN11, ZNF207, ESYT1, KCTD11, WDR87, EEFSEC, CCNT1, CHD4, ATG12,
HIP1, ETFDH, FILIP1L, SELENOM, USP44, ZNF623, SEZ6L, EME1, ZNF132, EDRF1, ASB13, ZNF497, GADD45A, SHQ1, POLD4, EAPP, ATPAF2, TBCK, UBR7, INPP4B, LTB4R, FER, KCNJ1, ADH5, MBNL2,
APOLD1, ATP6V0D1, ZMAT5, ETV5, EFHD2, PLAA, HS3ST2, TLE1, UBAC1, C22orf46P, ERCC3, VCP, UBXN1, RDH14, DPP7, FOXC1, PNMA1, TMBIM4, ZNF860, PLPPR2, MTHFD2, FRAS1, NANP, G3BP1, SCO1,
HDAC10, TNFSF4, TNFAIP6, VPS45, KHDRBS2, CLK3, VKORC1, NRN1, MEX3D, ZNF225, CIMAP1B, DHRS11, STXBP3, ZFP90, GDPGP1, WDR38, SLC30A6, ITGB6, MTERF4, RCN1, ATAT1, TSPAN19, RPLP2, FBXO24, YLPM1,
LRRIQ1, CTSD, SPATS2, CACTIN, MAIP1, LVRN, ZC3H10, RUVBL1, LIN7B, MSRB1, RAB43, ADAM9, CUL4B, MON1A, CWC25, TP53INP1, NAXD, COPA, EPB41L1, SLC25A30, TRIB2, ADAT1, CARD8, TSPYL1, TWNK,
TANGO2, CRMP1, ZNF184, COQ2, GRK1, MED26, BRCC3, PCDHGC5, UXS1, DARS2, POLR2C, NGFR, CNTNAP2, ELMO1, IRF6, PCYT1A, SNAI1, SERPINH1, LEFTY1, YIPF7, SLC38A5, FDFT1, TMEM132E, OSBPL8, HEATR5A,
CKB, YIPF4, MCTP1, COPG1, MTMR9, RNF145, FAM120AOS, RAB31, RANBP2, INAVA, ZIC2, ALG9, ZSWIM7, SRSF2, TTYH3, PRPF40A, RPS3, SIAE, PPP2CA, LUM, AGO2, GGA3, NR2C1, SVEP1, IQUB,
AAR2, SIPA1L1, GLE1, PXMP4, THAP3, NIF3L1, RAF1, ANKRD13C, SLCO2A1, PROCA1, GRHPR, SNORC, SLF1, PLEC, NHLRC1, KNOP1, ZNF789, UGGT1, JAZF1, TUB, RCC2, ICAM5, ERMAP, ARMH1, TTC17,
RBM10, TRERF1, JHY, PLCG1, PLD6, BAZ2A, FGF2, TRAF3, EXOSC4, ST8SIA5, ZSCAN5A, SNCAIP, PIK3CB, REEP2, DCC, MROH5, ELK4, NSUN3, COQ4, PPID, NDUFAF8, CCDC126, BTD, RPS6KA4, F7,
TTF2, IFT38, PLPP5, PLEKHO1, RTBDN, CENPH, XKR6, MTHFR, VCAN, C4A, CCNE2, RAB4B, CADM4, SLC2A4RG, COL5A1, RAB22A, UTP6, ALDH1A3, RBM12, NPTX2, LIPA, ZBTB9, ALDH9A1, EXD1, SLC5A2,
EIF2B3, PPP4C, LRRC2, CENPP, TUBGCP6, TROAP, PUS1, HSPE1-MOB4, DNAJB11, SPG11, ZNF768, ADGRB2, TOMM40, MAP3K4, RHBDD3, NDUFB11, ZNF510, TAX1BP1, ZNF790, PDLIM2, SNRPB2, NAPEPLD, SH2D6, WBP1L, SOX11,
EVA1C, PC, CEMP1, BCAP29, TLX1, SLC8A2, IGFL4, PACS1, PIK3C3, LACC1, CSPP1, OAS2, RFX3, CD59, ING1, SYMPK, CCT7, ARGLU1, SHISAL2A, PYCR1, TUBB4B, PUF60, HDAC6, TMCC1, MPZ,
TRMO, TMEM69, ACACA, FHDC1, ZFYVE28, SEPTIN9, SLC26A6, FAM114A1, TMEM240, MTRF1, GPX4, TYMS, SLC48A1, ODAD2, ATXN2, ELOVL5, MRPS30, MAP3K7CL, NDUFA9, CCS, SUPT20H, CCDC191, SCAND3, MORC3, MSRA,
COL20A1, ATAD3B, SLC25A53, PHC1, FAM135A, TEKTIP1, ZNF682, CPLX2, ZNF766, CLK2, DDX25, PYCR3, PAX6, RILPL2, RIBC1, PDCL3, ZNF695, SCN9A, ATP8B4, ACRBP, MBOAT2, ZNF398, SLC22A5, SNTA1, CFDP1,
ELL, XXYLT1, PTPN21, CCDC43, RPL37, PEPD, TMEM92, ARB2A, GOLGB1, UQCRH, EVC2, TBC1D14, YRDC, KLF10, DHX30, SHF, FKBP3, IMMP2L, TSPAN18, LPGAT1, RTRAF, DGKA, BEAN1, BRAF, ANKRD33B,
KIFC3, YJU2, ADAT2, AMFR, TIMM23B, SLC33A2, MLEC, GAD2, MGAT2, CHTF8, TIAM2, RLIG1, DHX15, ZNF432, PSTK, ATP6V0C, EFNA5, BAZ2B, TIMM29, CCDC71L, FHIP1B, INSIG1, CLCN3, DCDC2B, HACD2,
STEEP1, RANBP9, BPI, REST, E2F5, XPA, UFSP1, TARS2, DUSP28, ATP13A4, TTLL7, LRRC8A, NSMF, FSCN1, NMT1, ASPSCR1, IRX3, HOMER3, NCR3, ZNF84, RREB1, SKP2, TOR3A, RNF40, SACS,
RANGRF, NOL4L, SLF2, USP13, OCIAD2, STX3, CDC45, FERMT2, EIF4A1, POLR2B, ZKSCAN2, TLR5, RPS6KA5, MBD3, ALKBH2, MCIDAS, ZNF251, ZNRD2, WASL, G3BP2, SLC25A2, SOAT1, AREL1, SARAF, RRAGC,
SZT2, WDR77, CHMP6, BRD3OS, NHLRC3, MAP2K6, POLDIP3, NOL8, CENPN, UBC, DOCK3, RAD51B, CPSF7, QRFP, PIP4P1, MRNIP, ZNF664, SPIN2B, SERPINB8, MED30, NUP58, SCNN1D, SLC30A1, GRK6, DACT1,
KIAA0753, NEMP1, CCDC124, PLEKHF1, SYS1-DBNDD2, DDX5, FGD6, YWHAB, SELENOH, MED16, SPATA13, OTULIN, IREB2, LRRFIP2, CGB7, CAB39L, CXCR4, SLC25A34, HMGN5, RMI1, NTMT1, RPL36, SCAMP2, ZMIZ2, GAN,
RTEL1, COX6C, SLC33A1, KCTD7, CHCHD7, C9orf72, SRPK1, TPBG, D2HGDH, UNKL, POPDC3, SERHL2, ZFYVE19, SCRIB, MRRF, VPS9D1, NAV3, IRF7, ZRANB3, CCNE1, ACAP1, FAU, EYA1, RPL18, ZNF517,
MAN1A1, NSD3, UBASH3B, C1QTNF6, USP49, ROR2, CCDC34, SVBP, RPS21, GCLC, SUMO1, FTL, MT-CO3, ZNF529, RWDD3, TIMM50, MSRB3, MYCBPAP, PEX13, CCM2, TMEM256, MIB1, ZNF214, TDH, FAT1,
PRIMPOL, EYS, LRRC38, TDRD12, CRISPLD1, CDKN1B, NPTN, TIGD1, DUSP14, SMAD6, FKSG49, SLC16A7, APBB2, GPR19, DPF3, RB1CC1, HSPB1, COL14A1, ERBB3, PRKG1, ARPP21, FASTKD4, CYP2S1, ABHD15, SLC43A3,
NHS, TRIM69, ARHGAP22, CYP4V2, CLMP, BTF3L4, QTRT2, UVSSA, TTC9, TNKS, BRINP1, SH3RF1, SLC30A7, TLNRD1, RFX7, KLHDC8B, AFAP1L2, RHOT2, ZMYND19, ZFP91, CTR9, KCNG3, CLN6, MMGT1, MOB3A,
EMC9, PNPLA6, ADGRG1, GOLGA3, SCARF2, NRG1, RALYL, FUS, UMAD1, ICA1L, KLF13, MANBAL, PLXND1, MRPS7, GMCL1, COMMD1, MFSD12, PLLP, ZNF213, IFI27, ARMC7, MT1E, ZFYVE9, LSAMP, NADK2,
FAM180A, LHFPL7, MASP1, MRPL39, MRPS14, RPL15, NDEL1, NMRAL1, RBPJ, GYG1, NCAM2, DLG2, PTGR1, WIF1, C8orf82, SNX2, CXorf58, ACAD8, SDF2, RNMT, PLIN3, CCDC88B, SHE, ID4, DAZL,
RPA2, CD22, SVIL, TRAFD1, HMGCL, RAD51AP2, ZBTB26, PHLPP2, ANKRD52, ATP2A3, GLUD1, NDUFS3, CCDC18, PAK1, ATP8B2, PRDX5, LAMB1, PIERCE2, YME1L1, DCN, TRPS1, GLYR1, COMMD8, ARHGAP28, ACTR2,
ZCCHC9, GRAMD2A, HEBP2, FMNL2, TTC6, C8orf58, SLC38A10, GULP1, SLC9A1, PSMB5, CRBN, TMEM39B, INAFM2, CILP2, TPRA1, NCAPD3, CACNB3, AGT, SPRED2, CHRM3, CYBA, SLC26A10P, NR2F1, NT5C3B, ENC1,
FXR1, MSANTD4, ERLN, RPL10, SCARB2, ABCD4, USP32, CSRNP1, CNOT4, CC2D2B, ZSWIM3, ERH, STUB1, DDHD2, UPF1, RALY, F12, TREML2, CD82, ANAPC13, PGR, USP40, ZBTB6, DNAAF4, NOVA1,
TMEM150A, SYT5, TRIO, LSR, TARS1, ZNF581, SYTL1, NPM3, MDM4, OTUD4, CARD19, ENOSF1, SNX7, CACYBP, RNF185, ZNF573, SLC22A8, BIN1, IFI6, DHFR, TRNAU1AP, MCCC1, PSMC3IP, VWC2, MDH1B,
CRYBG2, ELOA3DP, ZNF254, LIMK1, CCDC134, VAT1, CNOT6L, MT1X, DYNC1LI2, TIMM8A, STPG4, HPD, SERINC1, COP1, TUBGCP3, AGPAT4, TRIM17, ZNF394, MRPL57, IFFO2, METTL13, CRB3, DAGLB, ZFAND4, TEP1,
TRAK2, CTDSPL2, SMAD9, WDR31, PKHD1L1, SH3RF2, PPP2R1A, DENND1B, MRPL2, FAM168A, TCF3, SIPA1, ZNF324B, MN1, CREBZF, FAM193B, VPS29, RECQL4, AMT, ADHFE1, TRIM52, BLTP1, HNRNPA2B1, ATF6B, BCAR1,
MBOAT1, ZNF697, MTPAP, COQ8A, TCEAL1, NHLRC2, OR8S1, LGR4, CHD9, B2M, GGT5, KCTD21, MSL1, USP12, ANPEP, CDK20, INKA2, RUFY3, NHERF2, ZNF12, DELE1, XRCC6, MB21D2, RYR2, TMEM70,
UBE2O, NARF, WAPL, PENK, USE1, THRA, NEDD4L, KARS1, EGLN2, SERPINB7, HMGCR, GTF2E2, ZNF841, DDB1, ITGA6, KANK2, PLEKHG2, CCDC77, KAT2A, DRD2, RIBC2, STK26, GAS6, GNPTG, PRRX2,
NAA60, S100PBP, GRAMD1A, TXN2, SPHK1, AIDA, CHD5, UPB1, ZNF775, ABCG1, MSL3, EWSR1, ATP5F1C, ABHD4, GTF3C6, SLC12A9, RAI1, CYP1B1, GNB3, SART1, DAPK3, LMF2, CASK, TFDP2, CLPX,
PTRHD1, ANKRD40, PARP16, HIGD2B, PSMD13, ATXN7L1, ME2, EMG1, ITSN1, PAQR8, REV1, SMG9, SPRED1, LAYN, ZNF678, PHOX2B, GDF5, DDX21, RNF138, PIGT, RTP3, SLC52A2, MBD3L1, SPATA1, GGT1,
METTL26, ZNF584, SETBP1, PIPOX, C6orf120, XTBD1, KDM3A, NOTUM, GPRC5A, NT5C3A, DYNLT4, RBM15, CFAP418, NT5E, SLC36A4, EPHA5, TZMP1, STK31, KRTAP4-3, NCAPH2, CYB5R1, DENND4C, KMT2A, MCPH1, ALG3,
NDFIP1, CHRNA1, TRIP4, PRCP, TWIST1, RANBP6, MAPK9, NCLN, UBE2D4, KPNA3, VIM, PIK3CD, KRT8, TNK2, LRRC37B, IFT88, SOAT2, HLA-F, COPS5, FILIP1, PIGG, AK8, NUDT21, PLEKHA2, APEX1,
NUFIP2, ETV4, GIT2, PGM2, P4HA1, RPRD2, CPLX1, ZNF141, NUDT3, EIF4H, LEF1, HMGN4, TMT1B, ADAMTS5, HLA-DOA, C1QTNF9B, FAM161B, UHMK1, PCBP1, NDUFAF1, CACNA1C, IKZF2, PPP1R7, ACTG1, ACOT11,
ZNF696, CYGB, TPP2, MCFD2, CDC27, WDR59, WLS, SUGP2, TIGD7, ALDH1A2, SPPL2B, TMC4, WWC2, CNOT12, GGCX, AK5, AHCY, MTX2, ADNP2, BRI3, PUM1, FAM120C, NCKAP5L, GRWD1, NAE1,
CHODL, GTF2H1, GTF2H4, PBX3, ADAMTS1, ASAP1, TSHR, STAT5A, USP38, ZNF439, ACOT13, ATP11A, CALR3, ITPRIPL2, E2F4, DDX3X, PALM2AKAP2, PXMP2, GJC1, ADAMTS10, HK2, TTC14, LIMD2, RRN3, SREBF1,
LPCAT3, B9D2, MAP4, CCDC40, ZNF511, POLM, CENPA, GINS2, AGA, BTBD3, NSL1, STK25, CWH43, ZACN, PSMD7, ANXA8L1, WDR13, EMC8, MTIF2, DCTD, PKP3, GTF2B, CARHSP1, PRRC1, MFGE8,
PRDX1, KCNQ3, MAP3K11, SNX33, ZNF146, SRCAP, SMAGP, IRS1, SERP1, TMEM237, ZNF780B, LRSAM1, TOMM70, TNFRSF21, CCDC158, SMARCAD1, ANO5, XBP1, SYPL2, JAG1, NOTCH2NLA, MROH7, EPRS1, LRRC61, BICDL1,
PFN4, COX5A, PA2G4, FBXO38, SPSB1, STXBP4, PIR, COL7A1, PPP1R3F, ALDH1L2, HECW2, LUC7L3, NOXO1, SMAD2, SLC7A1, RDH10, PDE4B, TBC1D24, PLPBP, IFIT3, DUSP10, BMPR1A, HOOK2, TRIM56, DERPC,
NIFK, CCAR1, CREBL2, TAS1R1, CPSF2, TUT1, TUBB6, BORCS8, YIPF1, TRIM25, PSMA7, RPUSD4, TMEM97, DDX17, NELFA, ZFP91-CNTF, YIPF2, ALDOC, INO80D, MLLT3, ABCC10, FSTL1, NUDT11, KANSL2, SSBP2,
BAZ1A, SERPINB1, APOBEC3B, PLEKHG4, MRTFB, RINT1, SNRPA1, ABCC4, KLHL5, FBXO39, ACTR5, NID2, BRD9, RIPK2, INTS5, CARD10, SERTAD1, RSL1D1, PRSS23, WNT5A, PSME1, BAG4, ZNF410, NUP214, C10orf143,
VGF, TTC38, ANKRD50, KANSL1L, AR, CPLANE1, ARHGAP33, CARINH, UBXN8, KYAT1, CDKN1A, EIF2S1, ARL15, CYB5D1, DPCD, PFKP, H2BC11, WAC, KPNA7, SCAF11, ADGRG3, PDE6D, PTPN13, ZBTB40, FSTL4,
SOX13, RBM24, CDKL3, TMEM126B, ACTN1, CPD, FAM177A1, ZNF160, RAC1, SIRAL2, HSPBAP1, ADPRM, TRPM4, ISG15, PLXNB1, AEBP1, IST1, ANKRD36C, SORD, EIF2B5, TMEM230, BEND3, NBR1, PGGT1B, HOMER1,
ZFAND1, PCDH15, WDR81, LINGO1, HSD17B6, ABCC8, PANX1, IGF1R, MPST, SEPTIN8, ST3GAL3, PELI3, ST6GALNAC3, TRDMT1, BICRA, HIBCH, THY1, INO80C, EPOR, SGCA, BCL2L11, CARMIL1, STX18, SLTM, C4B,
KRT7, MARCHF8, PIP5KL1, SIRT2, RNF44, LRRC4, CCDC38, EIF4E1B, SH3D19, GPS1, JMJD8, ANKRD36, EIF3G, UBL7, UBE2W, CERK, SPECC1L, ARNT2, NUP155, SOS2, EFEMP1, TYMP, SMARCD2, SMARCAL1, TFR2,
SHFL, PPARA, LRCH2, DMAC2, POLR2M, NDUFA11, PMVK, RBM15B, PPP1R13L, INPP5F, B9D1, PRNP, ST6GAL1, ODR4, WIPF1, FAM185A, MAPRE3, METTL25, GPR108, MISFA, TAGLN, NT5DC1, NPRL2, KNTC1, SLC25A12,
NSD2, TBC1D28, KDM4C, CTNNA1, ITPR3, NEXN, SUSD1, C11orf71, GAS2L1, ABRAXAS2, NPIPB2, PRKD2, GABARAP, ISG20L2, FOXP2, MAPK6, CRYM, MDGA1, NRDC, PELP1, DYNLT5, CCDC146, CCDC92, TAF10, USP30,
SGCE, CTHRC1, C2orf42, TRAF2, LARGE2, GOLGA8A, HNRNPA3, ZNF30, PPP1R3C, USP15, DNM1L, ZNF3, HS3ST3B1, DCAF17, MTERF1, SHCBP1, PDLIM3, NEK1, SPOP, BRSK1, NTM, PPP2R5D, JMJD6, RWDD2A, LETMD1,
FAHD1, ACY1, VTI1A, NIPSNAP3A, EIF1AD, STAMBPL1, TMEM18, STON2, INTS10, ARL3, CC2D1A, FKBP11, TMOD3, PHC2, RABEPK, MMP23B, CCNH, CARF, TUBGCP2, ALDH7A1, NDUFAB1, PRDM11, UNC119B, PLEKHF2, SLC12A6,
CDA, HLA-B, PNMA2, NKG7, CAMK2N1, RADIL, TMEM41A, AP3B1, SH2D5, AOPEP, TRMT10C, PI4KB, TBC1D15, SMG5, WDR4, PPP1CC, DIS3, NAT10, DYNC2I1, MRPL36, SHROOM1, TMEM67, KCNH6, ITPR2, SOD2,
ATG16L2, SYTL3, TASOR2, FDXR, VASH2, UBE2S, CBFB, TNFRSF13C, SEPTIN1, MTARC2, FAM53C, KCNIP2, ARPIN, AP2B1, NAP1L4, RPTOR, ATF1, LYRM2, TMEM200C, DDX52, NUDC, PRMT7, EXOC8, SLC37A3, PDGFB,
MT2A, PLA2G12A, ELAVL2, MTA2, TIGD3, PHAX, LYRM7, TIMM21, KSR1, HSPA8, LENG8, AKAP10, KITLG, C1orf21, CD164L2, HSD17B8, STK32C, DPH2, FRAT1, DDX39A, WDR25, POLR2A, LNX2, MBTPS1, LBHD1,
GCK, TNPO2, TMEM223, NTHL1, CYB5A, GANAB, SYVN1, NLRP1, RPS4X, RRAGD, MEIS2, KDM7A, ARHGAP5, MYO1F, DMTF1, SLC2A6, DDHD1, TMEM132A, TREX2, GDNF, NOL7, ANO9, SAC3D1, MMP16, PACSIN2,
GRINA, SLC67A1, CHD8, MANSC1, TRAIP, POPDC1, RAD23A, TUBG1, TXNIP, RAB6B, SPTBN1, GNPDA1, CGNL1, CDC40, RASIP1, HDAC11, MARCHF9, RNF220, PRKAG1, CNMD, ATRAID, CHD3, WDR18, ENO3, SCFD1,
CD55, RBBP8, SPHK2, POFUT2, USP41P, PRKAR1A, RPAIN, SYNJ1, ALG11, CIPC, WTIP, HDAC5, HMGCS1, LRCH1, PSME4, REL, METTL17, C3orf38, MYO9B, HNRNPR, STARD3NL, SGPP1, NR4A3, ERICH1, NTNG2,
ICAM3, ZSWIM6, GPR107, AFG2A, MT1A, PML, TCF7L2, PCGF6, PYCR2, HOXA11, ATXN1L, HDHD3, IGSF3, ARSD, SOWAHD, NUDT16L1, LRRC42, VPS72, AKAP12, CERS5, ZNF562, DDX6, PPFIA3, CENPU, FOXL2NB,
TMEM184B, PWWP3A, NAPRT, CEP70, HSF2BP, MRGPRF, STAT6, SLX9, BAZ1B, PRRG1, ZNF415, ZNF236, DSTN, TNFAIP2, ZBED11, KAZALD1, SAMD12, MYCBP2, MAP4K1, MYH10, COQ6, SUPT3H, TBCEL, ELMOD2, MPP2,
DPP4, ZNF669, PKP2, NNMT, PIGX, DNAJC10, MRPL21, DZIP1L, SUMF1, CFAP97D2, DOCK11, PDCD2L, PLTP, ERFE, ADPGK, UBN1, SH3TC2, TDP2, NCAPG, MEPCE, ATL3, MICOS13, TCEA3, FAM120B, G2E3,
TTC23, TMEM263, TNPO3, TNFRSF10A, GALNT17, ATG10, KIF1B, ZFP69B, NHP2, DCAF12L2, ATAD2, MPRIP, MMADHC, GASK1B, FARP2, PSMC1, TOR1AIP2, COLGALT1, PEDS1, ARHGAP40, GLT8D2, CLCF1, IL23A, CHD6, ACADSB,
NAA40, ADM5, SPAG9, PLCB4, ARPC5, ATG7, MED25, RFX1, SEMA6D, TTLL5, XPO5, FKBP7, ILF2, MED24, CYB561D1, BLOC1S1, GFPT2, CPED1, ACTR8, LASP1, COL9A2, TOB2, ABCA5, MYL12B, SRPRB,
MLXIPL, PREPL, POLA1, AKR1A1, IL1RAPL2, RNF115, PRR16, LIPG, BOP1, PYGM, GMPPA, TSR1, IFT22, MAST1, C1orf53, PAFAH1B1, TRAV36DV7, ZNF267, TMED9, CTBP2, MPLKIP, ZDHHC8, PPM1N, ARFGAP3, TFAM,
CAMK2D, RPL27A, BRME1, ITGB1BP2, MKLN1, GPR12, NARS2, EFCAB5, AZI2, RPL7, NPPC, ZBTB18, DST, SAMM50, MED22, CGAS, C4orf46, PPP1R3E, OSBPL3, TRANK1, SLC71A2, NEK2, MBD5, NR1D2, DTX3L,
RCC1, CCNYL1, VPS51, INPP1, MRPL43, MVD, LRRC28, RHBDF1, TRIP11, ITPRIP, FIG4, PSG4, MIS18BP1, NPL, HNRNPD, NAA80, GGNBP2, ZNF219, ERN2, MPHOSPH8, SYCP2, NUDCD2, PTP4A1, SLC2A13, ANKRD17,
BLVRA
